microRNA set: positive regulation of complement-dependent cytotoxicity (GO:1903661)
Species: Rattus norvegicus
Database: miEAA, GO Annotations indirect mature

microRNAs (1):
- rno-miR-19b-3p
